Organism: Caenorhabditis elegans
Source: WormEnrichr library GO Biological Process 2018
Set type: genes annotated to a Gene Ontology biological process

Genes (18):
- ccf-1 (CCR4-NOT transcription complex subunit 7)
- ccr-4 (poly(A)-specific ribonuclease)
- dcap-1 (mRNA-decapping enzyme 1)
- dcap-2 (m7GpppN-mRNA hydrolase dcap-2)
- dcs-1 (5'-(N(7)-methyl 5'-triphosphoguanosine)-;m7GpppX diphosphatase)
- exos-2 (Exosome complex component RRP4 homolog)
- exos-3 (Exosome complex component RRP40)
- exos-7 (Ribosomal RNA-processing protein 42)
- exos-8 (Ribosomal RNA-processing protein 43)
- exos-9 (Exosome complex component RRP45)
- let-711 (CCR4-NOT transcription complex subunit let-711)
- lsm-1 (U6 snRNA-associated Sm-like protein LSm1)
- panl-2 (PolyA-specific ribonuclease subunit panl-2)
- panl-3 (PAN2-PAN3 deadenylation complex subunit PAN3)
- parn-1 (3'-5' exoribonuclease parn-1)
- patr-1 (Protein PAT1 homolog 1)
- rpb-4 (RNA polymerase Rpb4/RPC9 core domain-containing protein)
- ZC190.4 (SAM domain-containing protein)

Gene set: nuclear-transcribed mRNA catabolic process, deadenylation-dependent decay (GO:0000288)
